Gene set: lactic acidosis
Species: Homo sapiens
Database: Harmonizome dataset DISEASES Text-mining Gene-Disease Association Evidence Scores
Description: An acquired metabolic disease that has_material_basis_in low pH in body tissues and blood accompanied by the buildup of lactate especially D-lactate. (Human Disease Ontology, DOID_3650)
Set type: disease
Association: gene-disease associations from automated text-mining of biomedical literature
Measurement: association by text-mining

Genes (393):
GLS, PC, GLS2, PDHA1, LBR, INS, RHCG, PTH, DNAH8, ALB, RHBG, TMEM70, OGDH, HMGCL, DLD, DMRTA1, ATP6V1B1, HLCS, PDHX, GSS, SCNN1G, GSTZ1, OPLAH, YARS2, REN,
WNK4, PDHB, MGAM, FBP1, GCG, POLG, CA2, G6PC1, ATP6V0A4, SUCLG1, NPTX2, SLC4A4, BCS1L, ISCU, IGF1, MLYCD, PUS1, ATPAF2, WNK1, GOT1, SUCLA2, GPR4, PFKM, BOLA3, GOT2,
ALPG, ALPP, ALPL, F2, SLC4A1, GLUL, COX14, MMD, SCO2, SLC9A4, SLC4A8, SLC25A4, MB, OSGEP, PDHA2, PIK3C2A, RMND1, SLC26A4, ACO2, PCK2, MMUT, LYRM7, KLHL3, TRMU, COX7A2L,
PCCB, AQP2, SUGP2, NDUFA11, NR3C2, SLC9A5, HADHA, CS, SURF1, DMBT1, ACAT1, IVD, TK2, GSTM2, NDUFA1, RHCE, A1BG, LIAS, BTD, GPR68, BGLAP, TNF, KCNJ1, PYGL, CSN1S1,
POMC, UQCC3, DLAT, CA4, CUL3, PYGM, F3, PYGB, TFAM, YARS1, FBXL4, AGK, MRPS16, GFM1, ASIC1, MMAA, SDS, SCNN1A, CRYZ, HSD17B10, COQ9, ARRDC4, TAFAZZIN, NDUFS6, RHD,
PCK1, ATP5F1E, TKT, ATP4A, NDUFV1, RARS2, MLX, GGT1, ACE, HADHB, TREM1, ATP12A, LRSAM1, SCNN1B, ACAA2, KCNJ16, MT-ATP8, ATP11A, NDUFS1, NFU1, B2M, SLC38A2, ACSF3, KLHL17, SLC13A5,
NDUFA8, MMACHC, PHGDH, AMY2A, MPV17, RRM2B, CD4, SLC4A5, COQ4, PKDCC, SLC13A2, IMMT, TREML1, SLC19A3, COQ8B, CRP, MTO1, SLC7A7, SMOX, CALB1, GFM2, MSTN, SCO1, SLC37A4, SLC9A2,
HK1, SOD2, PECR, TTC19, CACNB1, CA1, SLC16A6, UQCRB, CALCA, VPS33B, MDH2, DLL1, SLC9A1, AVP, TPK1, MCEE, CLMN, MDH1, ADH5, GK, IL6, LIPT1, SLC20A2, SLC16A4, ZMYM4,
SLC13A1, SLC25A3, SLC25A20, SLC9A9, WT1, LDHAL6A, MLXIP, PAOX, SLC16A3, ETFDH, AQP12A, LARS1, CYP4V2, LARS2, TF, SLC43A2, AQP9, ACAD9, RBM39, ALDH9A1, SLC13A3, ATP6V1B2, COQ6, MYH4, GCDH,
VIP, CAT, ACAA1, UCN, UQCRC2, METTL13, GAPDH, OTC, IGLV1-36, FGF23, SLC22A2, CASP3, COX5B, TAP1, RRBP1, SLC26A7, IGFBP3, TERF2, LINS1, STX8, RDH11, TIMM23, OCRL, DCPS, GUSB,
NDUFS7, STOM, CYGB, SLC9A6, SLC12A7, CLCN5, UBE2E2, SUOX, COX15, MGP, UBE2H, MTR, ARHGAP6, KNTC1, KRT38, NDUFS8, SLC16A8, LDHB, LEP, DGUOK, TRPV5, TSFM, SLC9A3, AOX1, ACLY,
OR5K2, CLDN15, MAMLD1, ACADS, BCKDK, AMELX, SERPINC1, SLC47A1, TALDO1, LDHA, CP, GHR, CD320, IGLV3-9, SSBP1, ABCD4, EDN1, FOS, ADM, SLC30A3, SLC38A5, ELAVL1, CTSS, CASS4, KNG1,
TTR, HLA-DOB, SLC25A6, IGFBP1, UQCRFS1, HAO2, GLRX5, ACTG1, SLC12A3, AMPD2, GPS2, AMPD3, RYR1, FSIP1, ASIC3, SH3PXD2B, TOMM20, ALK, GABPB1, CNOT8, SLC4A7, NPPA, MATR3, NDUFS2, KCNJ3,
AKAP5, HAO1, FAT4, GCSH, SRSF2, ACADM, NDUFV2, DARS1, PTHLH, DEFB104B, SLC12A1, GLRA1, DHODH, TIMM8A, IGF2BP1, ELOVL2, ALDH7A1, PCCA, ACTB, CLDN14, KCNJ10, RTN1, SPP1, LATS2, DARS2,
AQP4, COX10, SST, HSD11B2, FBXL20, FABP6, HGD, CIRBP, SLC2A5, CPS1, LRPPRC, HES3, DPP4, PTOV1, NR0B1, HADH, GIN1, MCCC1, TBXA2R, GPI, BMP7, LRRC4C, GAST, CLDN3, EDNRB,
DUOXA1, GNAT3, CLDN8, HPD, P2RX2, TRH, AQP3, SLC1A7, FXYD3, TCEA1, ABCE1, LCT, NOTO, GGCT, SLC34A2, CRNN, HCN2, MPIG6B
